Organism: Mus musculus
Source: MSigDB 2026.2.Mm, Mammalian Phenotype Ontology

Members (30):
- Stk4 (serine/threonine kinase 4)
- Atm (ataxia telangiectasia mutated)
- Ctsl (cathepsin L)
- Prkdc (protein kinase, DNA activated, catalytic polypeptide)
- Diaph1 (diaphanous related formin 1)
- Rel (Rel proto-oncogene, NFKB subunit)
- Lmbr1l (limb region 1 like)
- Rasgrp1 (RAS guanyl releasing protein 1)
- Card11 (caspase recruitment domain family, member 11)
- Pnp (purine-nucleoside phosphorylase)
- Dock2 (dedicator of cyto-kinesis 2)
- Nfkb1 (nuclear factor of kappa light polypeptide gene enhancer in B cells 1, p105)
- Pi4ka (phosphatidylinositol 4-kinase alpha)
- Dclre1c (DNA cross-link repair 1C)
- Ikbkb (inhibitor of kappaB kinase beta)
- Ppp3cb (protein phosphatase 3, catalytic subunit, beta isoform)
- Dock8 (dedicator of cytokinesis 8)
- Zap70 (zeta-chain (TCR) associated protein kinase)
- Themis (thymocyte selection associated)
- Trp53bp1 (transformation related protein 53 binding protein 1)
- Ptprc (protein tyrosine phosphatase receptor type C)
- Ikzf1 (IKAROS family zinc finger 1)
- Fas (Fas cell surface death receptor)
- Tg (thyroglobulin)
- Cd44 (CD44 antigen)
- Klhl6 (kelch-like 6)
- Rac2 (Rac family small GTPase 2)
- Vav1 (vav guanine nucleotide exchange factor 1)
- Bcl3 (B cell leukemia/lymphoma 3)
- Itk (IL2 inducible T cell kinase)

Set: MP_ABNORMAL_CENTRAL_MEMORY_CD4_POSITIVE_ALPHA_BETA_T_CELL_MORPHOLOGY
any structural anomaly of a CD4-positive, alpha-beta memory T cell with the phenotype CCR7-positive, CD127-positive, CD45RO-positive, and CD25-negative
Exact source: MP:0010840
